# Inversion of nipple (disorder)

Organism: Homo sapiens
Source: Enrichr library DisGeNET
Set type: genes associated with a disease
Resource: https://www.disgenet.org

Genes (13):
- EBF3 (EBF transcription factor 3)
- PIGT (phosphatidylinositol glycan anchor biosynthesis class T)
- EZH2 (enhancer of zeste 2 polycomb repressive complex 2 subunit)
- PEX3 (peroxisomal biogenesis factor 3)
- PMM2 (phosphomannomutase 2)
- ACOX1 (acyl-CoA oxidase 1)
- HNRNPK (heterogeneous nuclear ribonucleoprotein K)
- RFT1 (RFT1 glycolipid translocator homolog)
- TBX3 (T-box transcription factor 3)
- DPAGT1 (dolichyl-phosphate N-acetylglucosaminephosphotransferase 1)
- ALG9 (ALG9 alpha-1,2-mannosyltransferase)
- SLC25A46 (solute carrier family 25 member 46)
- WAC (WW domain containing adaptor with coiled-coil)
